Organism: Candida parapsilosis CDC317
Source: Gene Ontology annotations
Aspect: cellular component
Evidence codes: IEA electronic annotation

Genes annotated directly (1):
- CPAR2_108080 (splicing factor SR family protein): part of, IEA

GO term: commitment complex
A spliceosomal complex that is formed by association of the U1 snRNP with the 5' splice site of an unspliced intron in an RNA transcript.
Identifier: GO:0000243
Parent terms: is a U2-type spliceosomal complex
